Organism: Macaca mulatta
Source: Gene Ontology annotations
Aspect: biological process
Evidence codes: IEA electronic annotation

Genes annotated directly: involved in, IEA (5):
- FZD5 (frizzled class receptor 5)
- COBL (cordon-bleu WH2 repeat protein)
- CHRD (chordin)
- WNT1 (Wnt family member 1)
- WNT7A (Wnt family member 7A)

Further genes annotated to more specific terms (15):
TDRD6, WNT5A, TBX3, TDRD1, TIFAB, NEUROG1, MESP2, MESP1, TDRD5, TDRKH, TDRD7, SMAD6, PTCH1, SMAD2, TASOR

GO term: embryonic axis specification
The establishment, maintenance and elaboration of a pattern along a line or a point in an embryo.
Identifier: GO:0000578
Parent terms: is a axis specification; is a embryonic pattern specification
Child terms with annotated genes: zygotic specification of dorsal/ventral axis (2); anterior/posterior axis specification, embryo (11); neural plate axis specification (1); somite rostral/caudal axis specification (2)
